microRNA set: UGGAGGC
Species: Gallus gallus
Database: miEAA, miRBase Seed family mature

microRNAs (1):
gga-miR-3532-3p
